Organism: Mus musculus
Source: miEAA, miRBase Pubmed precursor

microRNAs (503):
mmu-mir-181b-2, mmu-mir-3099, mmu-mir-184, mmu-mir-743b, mmu-mir-592, mmu-mir-495, mmu-let-7i, mmu-mir-365-2, mmu-mir-3074-1, mmu-mir-421, mmu-let-7d, mmu-mir-3077, mmu-mir-452, mmu-mir-135a-1, mmu-mir-201, mmu-mir-873a, mmu-mir-222, mmu-mir-541, mmu-mir-328, mmu-mir-539, mmu-mir-7b, mmu-mir-881, mmu-mir-302d, mmu-mir-341, mmu-mir-101b,
mmu-mir-145a, mmu-mir-27b, mmu-mir-488, mmu-mir-365-1, mmu-mir-200a, mmu-mir-30a, mmu-mir-448, mmu-mir-15b, mmu-mir-669a-7, mmu-mir-344-2, mmu-mir-425, mmu-mir-467a-8, mmu-mir-124-3, mmu-mir-100, mmu-mir-127, mmu-mir-670, mmu-mir-149, mmu-mir-1264, mmu-mir-187, mmu-mir-3087, mmu-mir-466f-2, mmu-mir-340, mmu-mir-125b-2, mmu-mir-760, mmu-mir-665,
mmu-mir-466c-1, mmu-mir-29c, mmu-mir-211, mmu-mir-3072, mmu-mir-465b-1, mmu-mir-297b, mmu-mir-344d-3, mmu-mir-135a-2, mmu-mir-30d, mmu-mir-1b, mmu-mir-582, mmu-mir-532, mmu-mir-3089, mmu-mir-143, mmu-mir-130a, mmu-mir-140, mmu-mir-291b, mmu-mir-3097, mmu-mir-466c-3, mmu-mir-185, mmu-mir-302b, mmu-mir-151, mmu-mir-223, mmu-mir-434, mmu-mir-344b,
mmu-mir-505, mmu-mir-544, mmu-mir-18b, mmu-mir-215, mmu-mir-144, mmu-mir-290a, mmu-mir-214, mmu-mir-598, mmu-mir-181b-1, mmu-mir-195a, mmu-mir-3074-2, mmu-mir-20a, mmu-mir-741, mmu-mir-675, mmu-mir-10a, mmu-mir-376c, mmu-mir-295, mmu-mir-3065, mmu-mir-199a-1, mmu-mir-669p-2, mmu-mir-212, mmu-mir-92a-2, mmu-mir-540, mmu-mir-466e, mmu-mir-666,
mmu-mir-362, mmu-mir-219a-1, mmu-mir-300, mmu-mir-193b, mmu-mir-669d, mmu-mir-466b-5, mmu-mir-3067, mmu-mir-23a, mmu-mir-3093, mmu-mir-335, mmu-mir-669m-1, mmu-mir-1197, mmu-mir-3098, mmu-mir-3073a, mmu-mir-466b-7, mmu-mir-181a-1, mmu-mir-1933, mmu-mir-3071, mmu-mir-3109, mmu-mir-218-2, mmu-mir-465c-1, mmu-mir-450b, mmu-mir-3061, mmu-mir-367, mmu-mir-370,
mmu-mir-379, mmu-mir-133b, mmu-mir-129-2, mmu-mir-669f, mmu-mir-883b, mmu-mir-30c-1, mmu-mir-383, mmu-mir-1251, mmu-mir-16-1, mmu-mir-148a, mmu-mir-423, mmu-mir-3070-1, mmu-mir-183, mmu-mir-374b, mmu-mir-346, mmu-mir-101a, mmu-mir-106a, mmu-mir-190b, mmu-mir-3063, mmu-mir-669a-8, mmu-mir-138-2, mmu-mir-466b-4, mmu-mir-669a-5, mmu-mir-455, mmu-mir-363,
mmu-mir-186, mmu-mir-107, mmu-mir-1943, mmu-mir-344g, mmu-mir-130b, mmu-mir-3091, mmu-mir-29a, mmu-mir-3113, mmu-mir-338, mmu-mir-181c, mmu-mir-324, mmu-mir-217, mmu-mir-467a-2, mmu-mir-409, mmu-mir-103-1, mmu-mir-17, mmu-mir-669a-4, mmu-mir-369, mmu-mir-3078, mmu-mir-378a, mmu-mir-701, mmu-mir-92a-1, mmu-mir-3082, mmu-mir-132, mmu-mir-344-1,
mmu-mir-3081, mmu-mir-3062, mmu-mir-26b, mmu-mir-191, mmu-mir-297a-4, mmu-mir-551b, mmu-mir-154, mmu-mir-148b, mmu-mir-152, mmu-mir-465a, mmu-mir-3088, mmu-mir-3068, mmu-mir-3080, mmu-mir-298, mmu-mir-3066, mmu-mir-743a, mmu-mir-15a, mmu-mir-20b, mmu-mir-124-2, mmu-mir-3106, mmu-mir-1188, mmu-mir-542, mmu-mir-302c, mmu-mir-431, mmu-mir-669l,
mmu-mir-467d, mmu-mir-668, mmu-mir-29b-2, mmu-mir-669a-11, mmu-mir-669c, mmu-mir-708, mmu-mir-700, mmu-mir-877, mmu-mir-483, mmu-mir-467c, mmu-mir-126a, mmu-mir-98, mmu-mir-615, mmu-mir-879, mmu-mir-205, mmu-mir-122, mmu-let-7a-1, mmu-mir-491, mmu-let-7c-2, mmu-mir-669o, mmu-mir-331, mmu-let-7c-1, mmu-mir-543, mmu-mir-9-1, mmu-mir-199a-2,
mmu-mir-24-1, mmu-mir-24-2, mmu-mir-466b-8, mmu-mir-1981, mmu-mir-7a-1, mmu-mir-450a-1, mmu-mir-28a, mmu-mir-26a-2, mmu-mir-1247, mmu-mir-193a, mmu-mir-497a, mmu-mir-141, mmu-mir-181d, mmu-mir-669a-9, mmu-mir-466k, mmu-let-7f-1, mmu-mir-339, mmu-mir-92b, mmu-mir-361, mmu-mir-299a, mmu-mir-344d-1, mmu-mir-1199, mmu-mir-196a-1, mmu-mir-210, mmu-mir-504,
mmu-mir-1955, mmu-mir-34b, mmu-mir-486b, mmu-mir-376a, mmu-mir-3095, mmu-mir-350, mmu-mir-380, mmu-mir-208a, mmu-mir-322, mmu-mir-466h, mmu-mir-3084-2, mmu-mir-196b, mmu-mir-27a, mmu-mir-676, mmu-mir-501, mmu-mir-449a, mmu-mir-433, mmu-mir-669p-1, mmu-mir-106b, mmu-mir-10b, mmu-mir-3104, mmu-mir-139, mmu-mir-329, mmu-mir-489, mmu-mir-1982,
mmu-mir-30c-2, mmu-mir-547, mmu-mir-744, mmu-mir-764, mmu-mir-3057, mmu-mir-451a, mmu-mir-194-1, mmu-mir-669a-3, mmu-mir-3102, mmu-mir-146a, mmu-mir-218-1, mmu-mir-1839, mmu-mir-485, mmu-mir-374c, mmu-mir-412, mmu-mir-466c-2, mmu-mir-302a, mmu-mir-669h, mmu-mir-19a, mmu-mir-21a, mmu-mir-876, mmu-mir-466b-1, mmu-mir-345, mmu-mir-3084-1, mmu-mir-3083,
mmu-mir-30e, mmu-mir-294, mmu-mir-490, mmu-mir-664, mmu-mir-25, mmu-mir-3059, mmu-mir-802, mmu-mir-669a-10, mmu-mir-9-2, mmu-mir-466o, mmu-mir-466n, mmu-let-7g, mmu-mir-293, mmu-mir-3079, mmu-mir-3101, mmu-mir-3110, mmu-mir-376b, mmu-mir-742, mmu-mir-224, mmu-mir-3105, mmu-mir-326, mmu-mir-182, mmu-mir-188, mmu-mir-291a, mmu-mir-137,
mmu-mir-216b, mmu-mir-381, mmu-mir-204, mmu-mir-3094, mmu-mir-93, mmu-mir-337, mmu-mir-375, mmu-mir-467b, mmu-mir-486a, mmu-mir-142a, mmu-mir-467e, mmu-mir-147, mmu-mir-673, mmu-mir-1224, mmu-mir-301a, mmu-mir-3085, mmu-mir-500, mmu-mir-125a, mmu-mir-872, mmu-mir-3100, mmu-mir-465b-2, mmu-mir-206, mmu-mir-153, mmu-mir-202, mmu-mir-667,
mmu-mir-471, mmu-mir-208b, mmu-mir-23b, mmu-mir-671, mmu-mir-1298, mmu-mir-219a-2, mmu-mir-467a-9, mmu-mir-653, mmu-mir-465c-2, mmu-mir-1249, mmu-mir-136, mmu-mir-133a-2, mmu-mir-377, mmu-mir-382, mmu-mir-1947, mmu-mir-466b-2, mmu-mir-125b-1, mmu-mir-494, mmu-mir-16-2, mmu-mir-511, mmu-mir-1306, mmu-mir-19b-2, mmu-mir-669a-1, mmu-mir-3092, mmu-mir-770,
mmu-mir-466d, mmu-mir-330, mmu-mir-467a-6, mmu-mir-192, mmu-mir-7a-2, mmu-mir-221, mmu-mir-135b, mmu-mir-342, mmu-mir-99b, mmu-mir-22, mmu-mir-146b, mmu-mir-216a, mmu-mir-344c, mmu-mir-18a, mmu-mir-669d-2, mmu-mir-669m-2, mmu-mir-466b-3, mmu-mir-150, mmu-mir-669b, mmu-let-7a-2, mmu-mir-128-2, mmu-mir-301b, mmu-mir-874, mmu-mir-503, mmu-mir-29b-1,
mmu-mir-429, mmu-mir-3069, mmu-mir-1941, mmu-mir-1198, mmu-mir-200c, mmu-mir-99a, mmu-mir-1a-1, mmu-mir-194-2, mmu-mir-669e, mmu-mir-466f-3, mmu-mir-672, mmu-mir-296, mmu-mir-410, mmu-mir-3108, mmu-mir-880, mmu-mir-470, mmu-mir-3060, mmu-let-7f-2, mmu-mir-129-1, mmu-mir-292a, mmu-mir-3076, mmu-mir-499, mmu-mir-467a-7, mmu-mir-26a-1, mmu-mir-871,
mmu-mir-138-1, mmu-mir-351, mmu-mir-674, mmu-let-7b, mmu-mir-878, mmu-mir-133a-1, mmu-mir-883a, mmu-mir-155, mmu-mir-669a-6, mmu-mir-669a-12, mmu-mir-34a, mmu-mir-320, mmu-mir-493, mmu-mir-411, mmu-mir-196a-2, mmu-mir-344e, mmu-mir-1912, mmu-mir-344d-2, mmu-mir-496a, mmu-mir-30b, mmu-mir-31, mmu-mir-3090, mmu-mir-463, mmu-mir-32, mmu-mir-203,
mmu-mir-467a-5, mmu-mir-1964, mmu-mir-466a, mmu-mir-466f-1, mmu-mir-466p, mmu-mir-181a-2, mmu-mir-34c, mmu-mir-467a-4, mmu-mir-467a-10, mmu-mir-466l, mmu-mir-1934, mmu-mir-1843a, mmu-mir-33, mmu-mir-652, mmu-mir-450a-2, mmu-mir-323, mmu-mir-467a-3, mmu-mir-297a-3, mmu-mir-124-1, mmu-mir-669a-2, mmu-mir-19b-1, mmu-mir-134, mmu-let-7e, mmu-mir-875, mmu-mir-467a-1,
mmu-mir-199b, mmu-mir-190a, mmu-mir-1193, mmu-mir-3103, mmu-mir-3064, mmu-mir-384, mmu-mir-344f, mmu-mir-1930, mmu-mir-9-3, mmu-mir-466m, mmu-mir-3075, mmu-mir-3112, mmu-mir-3086, mmu-mir-466b-6, mmu-mir-200b, mmu-mir-758, mmu-mir-96, mmu-mir-487b, mmu-mir-3070-2, mmu-mir-1968, mmu-mir-679, mmu-mir-325, mmu-mir-128-1, mmu-mir-103-2, mmu-mir-3058,
mmu-mir-297c, mmu-mir-669k, mmu-mir-1a-2

microRNA set: 20413612
